Organism: Nakaseomyces glabratus CBS 138
Source: Gene Ontology annotations
Aspect: molecular function
Evidence codes: IEA electronic annotation

Genes annotated directly (2):
- CAGL0F00429g: enables, IEA
- CAGL0I02882g: enables, IEA

Further genes annotated to more specific terms (1):
CAGL0L09581g

GO term: nucleoside triphosphate diphosphatase activity
Catalysis of the reaction: a nucleoside triphosphate + H2O = a nucleotide + H+ + diphosphate.
Identifier: GO:0047429
Synonyms: nucleoside-triphosphate diphosphatase activity; nucleoside-triphosphate diphosphohydrolase activity; nucleoside-triphosphate pyrophosphatase activity
Parent terms: is a pyrophosphatase activity
Child terms with annotated genes: dUTP diphosphatase activity (1)
